GO term: vacuolar proton-transporting V-type ATPase complex
Species: Caenorhabditis elegans
Database: Gene Ontology annotations
Description: A proton-transporting two-sector ATPase complex found in the vacuolar membrane, where it acts as a proton pump to mediate acidification of the vacuolar lumen.
Identifier: GO:0016471
Synonyms: vacuolar hydrogen-translocating V-type ATPase complex
Parent terms: is a proton-transporting V-type ATPase complex; part of vacuolar membrane
Child terms with annotated genes: vacuolar proton-transporting V-type ATPase, V0 domain (6); vacuolar proton-transporting V-type ATPase, V1 domain (8)
Aspect: cellular component
Evidence codes: IBA biological aspect of ancestor; IEA electronic annotation; IPI physical interaction; NAS non-traceable author statement

Genes annotated directly (8):
- F02E9.1 (Vacuolar ATPase assembly protein VMA22): part of, IBA
- unc-32 (V-type proton ATPase 116 kDa subunit a 1): part of, IPI with vha-5, vha-6 PMID:11441002; IBA
- vha-10 (putative V-type proton ATPase subunit G): part of, NAS PMID:16005300; IEA
- vha-11 (V-type proton ATPase subunit C): part of, NAS PMID:9712884
- vha-16 (V-type proton ATPase subunit): part of, IBA
- vha-5 (V-type proton ATPase 116 kDa subunit a 2): part of, IPI with unc-32, vha-6 PMID:11441002; IBA
- vha-6 (V-type proton ATPase 116 kDa subunit a 3): part of, IPI with unc-32, vha-5 PMID:11441002; IBA
- vha-7 (V-type proton ATPase 116 kDa subunit a 4): part of, IBA

Further genes annotated to more specific terms (9):
- vha-18 (putative V-type proton ATPase subunit H 1)
- vha-15 (putative V-type proton ATPase subunit H 2)
- vha-17 (V-type proton ATPase subunit e)
- vha-12 (V-type proton ATPase subunit B 1)
- F49C12.12 (DUF1648 domain-containing protein;Ribonuclease kappa)
- vha-13 (V-type proton ATPase catalytic subunit A)
- vha-8 (V-type proton ATPase subunit E)
- spe-5 (V-type proton ATPase subunit B 2)
- C46G7.1 (Ribonuclease kappa)
